Organism: Homo sapiens
Source: Orphanet rare diseases and associated genes

Associated genes (1):
- RNF135 (ring finger protein 135): disease-causing germline mutation(s), PMID:17632510

Disease: Overgrowth-macrocephaly-facial dysmorphism syndrome
A rare overgrowth syndrome characterized by tall stature, learning difficulties and facial dysmorphism.
Identifier: ORPHA:137634
Parent terms: is a Overgrowth syndrome; is a Multiple congenital anomalies/dysmorphic syndrome-intellectual disability; is a Genetic multiple congenital anomalies/dysmorphic syndrome-intellectual disability
